# negative regulation of receptor signaling pathway via STAT

Organism: Gallus gallus
Source: Gene Ontology annotations
Aspect: biological process
Evidence codes: IEA electronic annotation

Any process that stops, prevents or reduces the frequency, rate or extent of receptor signaling via STAT.

Genes annotated directly (2):
- SH2B3 (SH2B adaptor protein 3): involved in, IEA
- PTPRT (protein tyrosine phosphatase, receptor type T): involved in, IEA

Further genes annotated to more specific terms (11):
HGS, NF2, ADIPOR1, SOCS3, SOCS2, PIAS4, PIAS3, PTPN2, CISH, PTPRC, SOCS1L

Identifier: GO:1904893
Synonyms: down regulation of kinase activated-STAT cascade; down regulation of kinase-STAT cascade; down regulation of STAT cascade; down regulation of STAT signalling pathway; down-regulation of kinase activated-STAT cascade; down-regulation of kinase-STAT cascade
Parent terms: is a negative regulation of signal transduction; is a regulation of receptor signaling pathway via STAT
Regulates: negatively regulates cell surface receptor signaling pathway via STAT
Child terms with annotated genes: negative regulation of receptor signaling pathway via JAK-STAT (12)
